leukocyte adhesion deficiency 3
Caenorhabditis elegans, Alliance of Genome Resources disease annotations

A leukocyte adhesion deficiency that is characterized by a defect in beta integrins 1, 2, and 3; which impairs the integrin activation cascade and has material basis in mutation in FERMT3 gene on chromosome 11q12.

Identifier: DOID:0110912
Synonyms: IADD; integrin activation deficiency disease; LAD1V; LAD1 variant; LAD3; leukocyte adhesion deficiency 1 variant
Parent terms: is a leukocyte adhesion deficiency
Evidence codes: IEA electronic annotation

Associated genes (2):
- unc-112 (Protein unc-112): implicated via orthology, IEA based on FERMT3 (Hsa), Fermt3 (Mmu)
- rgef-1 (Ras guanyl-releasing protein 3): implicated via orthology, IEA based on Rasgrp2 (Mmu)
